ZMAT4 (zinc finger matrin-type 4)
Homo sapiens, ChEA3 tissue library, skin

Content: genes co-expressed with the factor in samples of this tissue

Co-expressed genes (300):
WNT8B, RP11-557B9.1, TPTE2P4, SUMO2P19, ANKRD36P1, RP11-427P5.3, CTC-308K20.4, SALL2, KB-1517D11.2, RP11-331H13.1, SAP18P1, CAMKV, TMEM132B, IGF2BP1, RP11-93K22.1, FGFBP3, TUBB2B, RCOR2, CDCA4P1, CRMP1, CBX2, ENO1P3, USP44, CRABP1, KCNQ2,
TAFA4, SALL4, TRIM24, PDZD4, ADD2, PHF21B, ZNF423, MSANTD3-TMEFF1, CNTNAP2, KIF5C, TRIM71, ZDHHC22, NKAIN1, LIN28B, CTD-2593A12.4, PROKR1, GABRB3, WSCD1, LIN28A, CALB1, NR6A1, JAKMIP2, PROM1, SYT4, SEPHS1,
CECR2, UNC5D, STRBP, RIMS4, LRRC3B, ACVR2B, IGFBPL1, FAM131B, PHC1, SNRPN, PTPRD, CRIP3, CCDC177, PDE9A, WNK3, GALNT17, GRID2, BNIP3P9, SEPTIN3, CENPVL1, RP11-141O19.1, APELA, ZIC5, TMEM151B, MAGEL2,
NXPH1, GABRA5, L1TD1, KBTBD8, SINHCAF, FZD3, VRTN, TUNAR, ARID3B, PSIP1, MEX3A, UNC13A, LRRN1, NLGN3, ZFP42, PIPOX, IGDCC3, KLHL23, NLN, SHD, SYT6, CACNG5, CACNG7, CENPV, RP5-1155K23.4,
KIRREL2, BEND4, JARID2, TERF1, OTX2, TOX3, NMRK2, ZIC2, DNMT3B, SYT1, MSH2, IL17RD, CRIPTO, TEX15, ZDHHC19, SOX3, NASP, KIF1A, ZIC3, PPM1E, PHC1P1, BRSK2, ENTREP2, CNMD, KLHDC7A,
LRIG1, CRYGEP, IGF2BP3, GAL3ST3, ADGRL2, VASH2, TMEM178B, TENM3, PRM1, TMEM121B, LARP7, PODXL, PLEKHG4B, YBX2, NLGN4X, ANKRD18CP, POLR3G, RP11-554D14.2, AASS, ADCYAP1R1, PLCH1, TET1, NXPH2, RAB3C, SLC7A3,
DGKK, UCMA, GLDC, DPPA4, KCNG3, SOX2, LL0XNC01-16G2.1, CHD7, RP1-302G2.5, CTD-2561J22.2, ZSCAN10, GPC4, KLKB1, SPSB4, TEAD2, CHST4, JADE1, CTNND2, JPH4, MSX2P1, LRFN2, AF165138.7, FIGNL2, JPH3, UGP2,
HTR2C, CD200, ANOS1, TMEFF1, ZNF93, RHBDL3, ADAMTS20, CCDC92B, SEMA5B, GPC2, ZNF738, RND2, FREM2, ALPL, SLC2A3, SCG3, GNG4, PRDM14, LHFPL4, PLPPR3, PTPRZ1, RP11-524C21.1, BTBD17, TACR3, N4BP3,
RASL11B, MYCN, FGFR4, ADCY2, RAB39A, NIPSNAP1, ZNF730, COL2A1, TDGP1, COL26A1, SMARCA5, SOX11, RAB17, PCYT1B, SYT2, MSH6, AIF1L, NELL2, VWDE, CBS, ANKRD24, SCN4A, EFNA2, BCL9, NAP1L3,
ENHO, ZNF678, TMEM200C, CD24, KDR, IGSF21, MYH10, CELSR3, OGDHL, CRB2, FAM184A, GAP43, PABPC1L2B, PEG10, NANOG, CALCR, HIP1, HRH3, TTBK1, MSI1, MYCLP1, PLA2G3, ZNF443, PDYN, PAK1,
CHST8, ARMH4, NUDT10, FZD5, KDM1A, LRRC4B, C13orf42, CRISPLD1, FAM169A, CADM2, ITLN2, ATP1A2, SCAMP5, ZSCAN1, TMEM196, FAT3, PURG, KCNH2, C16orf96, CLDN6, GPR19, RNF2P1, AC027612.4, ADGRV1, FNBP1L,
KCNH8, DPYSL3, LCK, DEPDC1B, CCNJ, KLHL7, SLC8A3, TMSB15A, ANKRD34B, GPR63, BUB1B, MARCKSL1, SNAI3, RP11-420K14.3, FXYD6, COL9A1, PODXL2, MED12L, CACNA1I, PVALB, RGMA, CTD-2538A21.1, IGSF1, PRSS46P, B3GAT1
